Organism: Homo sapiens
Source: CellMarker 2.0
Tissue: Blood
Condition: normal

Marker genes (3):
- CD68 (CD68 molecule): experiment (PMID 34079541)
- CD86 (CD86 molecule): experiment (PMID 33536439, 34934001)
- HLA-DR: experiment (PMID 34079541)

Cell type: M1 macrophage, Blood
Cell Ontology: CL:0000863
Papers: High-throughput phenotypic screen and transcriptional analysis identify new compounds and targets for macrophage reprogramming. Nature communications 2021 (PMID 33536439) | Potential Role of Macrophage Phenotypes and CCL2 in the Pathogenesis of Takayasu Arteritis. Frontiers in immunology 2021 (PMID 34079541) | Lipidome profiling with Raman microspectroscopy identifies macrophage response to surface topographies of implant materials. Proceedings of the National Academy of Sciences of the United States of America 2021 (PMID 34934001)
